Regulator: RFX5 (regulatory factor X5)
Species: Homo sapiens
Database: RegNetwork

Targets (222):
ADD2, ADGRE1, AFAP1L2, AHNAK, AKT1S1, ANKRD30BL, APH1A, APOBR, APOC1, APOC1P1, APOE, APTX, ARAP1, B2M, BCL2, BCLAF1, BLOC1S3, BRCA1, BTN2A1, BTN2A2, BTN2A3P, BTN3A1, BTN3A2, BTN3A3, CALML5,
CAPS, CCL22, CCNG2, CD7, CD70, CD74, CD79A, CDKN2D, CDNF, CDS2, CIITA, CKS2, COL1A2, COL5A3, COX14, CTCFL, CTSS, CTXN1, DENND1C, DMPK, DNAJC30, DOK7, DSCR4, DSCR8, DSE,
DYNC1H1, EBI3, EIF3B, EPB41L2, EPS15, ERBB3, ETFB, FADS3, FAHD2B, FANCG, FCER2, FERMT1, FMN1, FNBP1, FUT3, FZD2, GART, GATAD2A, GLP2R, GPCPD1, GPD1, GPR55, GTPBP2, HAUS5, HCG26,
HCP5, HDAC2, HLA-A, HLA-B, HLA-C, HLA-DMA, HLA-DMB, HLA-DOA, HLA-DOB, HLA-DPA1, HLA-DPB1, HLA-DPB2, HLA-DQA1, HLA-DQA2, HLA-DQB1, HLA-DQB2, HLA-DRA, HLA-DRB1, HLA-DRB3, HLA-DRB4, HLA-DRB5, HLA-E, HLA-F, HLA-L, HMSD,
HNRNPUL2, HSH2D, HSPA14, ICAM3, IFNG, IL12RB1, INSIG1, IP6K2, IRAG2, KDM4A, KDM5B, KLF1, LAMA3, LINC00265, LRTOMT, LTBP4, LY86, MAST3, MEIOB, MIA, MOG, MR1, MS4A1, MTF2, MXD1,
MXI1, MYBPC2, MYH14, MYO16, NASP, NECTIN4, NIBAN3, NOP53, NOTUM, NTM, NUCLEOLIN, NUMA1, P2RY11, P2RY8, PARVG, PCF11, PDXP, PJA2, PLCG2, PMF1, PNKP, PNRC2, PPP2R5D, PRDM10, PRDM10-DT,
PRKCB, PRNP, PROM2, PSMB8, PSMB9, PSMD3, PSMG2, PTPN7, PTPRS, RAB3IL1, RAB4B, RAP2A, RECQL5, RFPL4B, RFX5, RFXANK, RFXAP, RGS1, RGS13, RIPOR3, RMI2, ROCK1P1, RPL12, RPL13A, SAMSN1,
SDR42E1, SERPINB10, SFRP1, SGIP1, SLC13A3, SLC35D4, SLC39A5, SLC4A1, SMARCD2, SNAR-F, SNRPA, SON, SOX12, SP140, SPDL1, SPI1, ST6GALNAC1, SULT2A1, TAF10, TAP1, TAP2, TBC1D17, TCAM1P, TKFC, TMEM119,
TNFAIP8, TNFSF9, TOP2B, TPP1, TRAPPC6A, TRIM26, TRIM69, TSPYL2, TSPYL4, TTC9C, UBASH3A, USP20, VCP, WDR54, XG, YWHAQ, ZKSCAN2, ZNF429, ZNF460, ZNF587, ZNF672, ZNF805
